# cryptorchidism

Organism: Caenorhabditis elegans
Source: Alliance of Genome Resources disease annotations
Evidence codes: IEA electronic annotation

A developmental defect in which a TESTIS or both TESTES failed to descend from high in the ABDOMEN to the bottom of the SCROTUM. Testicular descent is essential to normal SPERMATOGENESIS which requires temperature lower than the BODY TEMPERATURE. Cryptorchidism can be subclassified by the location of the maldescended testis.

Associated genes (10):
- adt-2 (A disintegrin and metalloproteinase with thrombospondin motifs adt-2;Peptidase M12B domain-containing protein): implicated via orthology, IEA based on Adamts16 (Rno)
- anc-1 (Calponin-homology (CH) domain-containing protein;KASH domain-containing protein;Nuclear anchorage protein 1): implicated via orthology, IEA based on Syne2 (Rno)
- ced-3 (Cell death protein 3 subunit p17): marker via orthology, IEA based on Casp3 (Rno)
- daf-2 (Insulin-like receptor subunit beta;Protein kinase domain-containing protein;receptor protein-tyrosine kinase): marker via orthology, IEA based on Igf1r (Rno)
- elt-1 (GATA-type domain-containing protein;Transcription factor elt-1): implicated via orthology, IEA based on GATA4 (Hsa)
- F56C11.3 (Sulfhydryl oxidase): marker via orthology, IEA based on Gfer (Rno)
- hsf-1 (Heat shock transcription factor hsf-1): marker via orthology, IEA based on Hsf1 (Rno)
- nex-2 (Annexin): marker via orthology, IEA based on Anxa5 (Rno)
- rbr-2 (Lysine-specific demethylase rbr-2): marker via orthology, IEA based on Kdm5a (Rno)
- sul-2 (Sulfatase N-terminal domain-containing protein): marker via orthology, IEA based on Sts (Rno)

Further genes annotated to more specific terms (2):
alr-1 ceh-53

Identifier: DOID:11383
Synonyms: Abdominal Cryptorchidism; Bilateral Cryptorchidism; Cryptorchidism, Unilateral Or Bilateral; Cryptorchism; Inguinal Cryptorchidism; Undescended Testes
Parent terms: is a disorder of sexual development; is a testicular disease
Child terms with annotated genes: frontonasal dysplasia 2 (2)
